Compound: oxybutynin
Species: Homo sapiens
Database: DSigDB
Evidence: ChEMBL activity

Targets (2):
- CYP2D6 (cytochrome P450 family 2 subfamily D member 6 (gene/pseudogene))
- CYP3A4 (cytochrome P450 family 3 subfamily A member 4)
